Organism: Mus musculus
Source: Gene Ontology annotations
Aspect: cellular component
Evidence codes: IBA biological aspect of ancestor; IC inferred by curator; IDA direct assay; IEA electronic annotation; IMP mutant phenotype; ISA sequence alignment; ISO sequence orthology; ISS sequence or structural similarity

Genes annotated directly (39):
- Ank2 (ankyrin 2, brain): located in, IDA (part of heart) PMID:12571597; IEA
- Ank3 (ankyrin 3, epithelial): located in, IDA (part of cardiac muscle cell) PMID:20877009; IDA PMID:26187182; ISO; IEA
- Atp1b1 (ATPase, Na+/K+ transporting, beta 1 polypeptide): located in, IMP (part of heart) PMID:19683723
- Atp2a2 (ATPase, Ca++ transporting, cardiac muscle, slow twitch 2): colocalizes with, ISO
- Camk2d (calcium/calmodulin-dependent protein kinase II, delta): located in, IDA (part of cardiac muscle cell) PMID:20877009
- Capzb (capping actin protein of muscle Z-line subunit beta): located in, IDA (part of heart) PMID:10601341; ISA (part of muscle cell; part of heart) PMID:7929588
- Cdh2 (cadherin 2): is active in, IBA | located in, IDA PMID:17884088; IDA PMID:23392350; IDA PMID:26187182; IDA PMID:26403541; 1 more
- Ctnna1 (catenin alpha 1): located in, IDA (part of cardiac muscle cell; part of heart) PMID:17535849
- Ctnnb1 (catenin beta 1): located in, IDA (part of cardiac muscle cell; part of heart) PMID:17535849; ISO
- Cxadr (coxsackie virus and adenovirus receptor): is active in, IBA | located in, IDA PMID:18636119; ISO
- Dsg2 (desmoglein 2): located in, IDA PMID:36268721; ISO; IEA
- Dsp (desmoplakin): is active in, IBA | located in, IDA (part of cardiac muscle cell; part of heart) PMID:17535849; IDA PMID:26403541; IEA; ISO
- Dst (dystonin): located in, IDA PMID:19932097
- Fgf13 (fibroblast growth factor 13): located in, IDA PMID:21817159; IDA (part of regular ventricular cardiac myocyte) PMID:21817159
- Fhod1 (formin homology 2 domain containing 1): located in, IDA (part of heart) PMID:25125170
- Fxyd1 (FXYD domain-containing ion transport regulator 1): located in, ISS; ISO
- Gja1 (gap junction protein, alpha 1): located in, IDA (part of cardiac muscle cell; part of ventricle cardiac muscle) PMID:15272007; IDA PMID:17884088; IDA (part of cardiac muscle cell; part of atrium cardiac muscle) PMID:18178574; IDA PMID:26403541; 4 more
- Itgb1 (integrin beta 1 (fibronectin receptor beta)): located in, IDA PMID:11732910
- Itgb6 (integrin beta 6): located in, IDA PMID:36268721
- Kcna5 (potassium voltage-gated channel, shaker-related subfamily, member 5): is active in, IBA | located in, IDA (part of regular ventricular cardiac myocyte) PMID:18603586; ISO; IEA
- Kcnk2 (potassium channel, subfamily K, member 2): located in, IDA PMID:24445605
- Myh1 (myosin, heavy polypeptide 1, skeletal muscle, adult): located in, IDA PMID:11732910
- Obscn (obscurin, cytoskeletal calmodulin and titin-interacting RhoGEF): located in, IDA PMID:23392350
- Pik3ca (phosphatidylinositol-4,5-bisphosphate 3-kinase catalytic subunit alpha): located in, IDA PMID:30568254
- Pkp2 (plakophilin 2): is active in, IBA | located in, IDA (part of cardiac muscle cell; part of heart) PMID:17535849; ISO; IEA
- Prkca (protein kinase C, alpha): located in, IDA PMID:27353086
- Rangrf (RAN guanine nucleotide release factor): located in, IDA (part of cardiac muscle cell) PMID:18184654
- Scn1a (sodium channel, voltage-gated, type I, alpha): located in, IDA (part of cardiac muscle cell; part of ventricle cardiac muscle) PMID:15746173
- Scn1b (sodium channel, voltage-gated, type I, beta): located in, IDA (part of cardiac muscle cell; part of ventricle cardiac muscle) PMID:15272007; IDA (part of cardiac muscle cell; part of atrium cardiac muscle) PMID:18178574
- Scn2a (sodium channel, voltage-gated, type II, alpha): located in, IDA (part of cardiac muscle cell; part of ventricle cardiac muscle) PMID:15746173
- Scn4b (sodium channel, type IV, beta): located in, IDA PMID:17884088
- Scn5a (sodium channel, voltage-gated, type V, alpha): located in, IDA (part of cardiac muscle cell; part of ventricle cardiac muscle) PMID:15272007; IDA (part of cardiac muscle cell; part of ventricle cardiac muscle) PMID:15746173; IDA PMID:17884088; IDA (part of cardiac muscle cell; part of atrium cardiac muscle) PMID:18178574; 6 more
- Slc31a1 (solute carrier family 31, member 1): located in, IDA PMID:28973536
- Sptbn4 (spectrin beta, non-erythrocytic 4): located in, IDA PMID:24445605; IDA PMID:26187182
- Tjp1 (tight junction protein 1): located in, IDA (part of regular ventricular cardiac myocyte) PMID:18603586
- Tmem65 (transmembrane protein 65): located in, IDA PMID:26403541; IEA; ISO
- Vamp5 (vesicle-associated membrane protein 5): located in, IDA (part of cardiac muscle cell) PMID:23180306
- Xirp1 (xin actin-binding repeat containing 1): located in, IDA (part of cardiac muscle cell; part of cardiac muscle tissue) PMID:17766470; IDA PMID:18682726
- Ywhah (tyrosine 3-monooxygenase/tryptophan 5-monooxygenase activation protein, eta polypeptide): located in, IC PMID:16728661

Genes annotated directly: located in, ISO; IEA (8):
- Ankrd23 (ankyrin repeat domain 23)
- Cav3 (caveolin 3)
- Vcl (vinculin)
- Slc9a1 (solute carrier family 9 (sodium/hydrogen exchanger), member 1)
- Slc2a1 (solute carrier family 2 (facilitated glucose transporter), member 1)
- Kcnj11 (potassium inwardly rectifying channel, subfamily J, member 11)
- Atp1a2 (ATPase, Na+/K+ transporting, alpha 2 polypeptide)
- Kcnj2 (potassium inwardly-rectifying channel, subfamily J, member 2)

Genes annotated directly: located in, IEA; ISO (5):
Pgm5 Gja5 Dsc2 Jup Des

Genes annotated directly: located in, ISO (11):
- Adra1b (adrenergic receptor, alpha 1b)
- Akap6 (A kinase anchor protein 6)
- Anxa5 (annexin A5)
- Anxa6 (annexin A6)
- Atp1a1 (ATPase, Na+/K+ transporting, alpha 1 polypeptide)
- Hamp (hepcidin antimicrobial peptide)
- Hamp2 (hepcidin antimicrobial peptide 2)
- Pak1 (p21 (RAC1) activated kinase 1)
- Ptk2 (PTK2 protein tyrosine kinase 2)
- Slc4a1 (solute carrier family 4 (anion exchanger), member 1)
- Slc8a1 (solute carrier family 8 (sodium/calcium exchanger), member 1)

Further genes annotated to more specific terms (5):
- Actn1 (actinin, alpha 1)
- Ctnna3 (catenin alpha 3)
- Nrap (nebulin-related anchoring protein)
- Sptan1 (spectrin alpha, non-erythrocytic 1)
- Tln2 (talin 2)

GO term: intercalated disc
A complex cell-cell junction at which myofibrils terminate in cardiomyocytes; mediates mechanical and electrochemical integration between individual cardiomyocytes. The intercalated disc contains regions of tight mechanical attachment (fasciae adherentes and desmosomes) and electrical coupling (gap junctions) between adjacent cells.
Identifier: GO:0014704
Synonyms: intercalated disk
Parent terms: is a cell-cell contact zone
Child terms with annotated genes: fascia adherens (13)
